Organism: Mus musculus
Source: Enrichr library MGI Mammalian Phenotype Level 4 2024
Set type: genes associated with a phenotype
Resource: http://www.informatics.jax.org/

Genes (9):
- Lrrk2 (leucine-rich repeat kinase 2)
- Ap3d1 (adaptor-related protein complex 3, delta 1 subunit)
- Oprk1 (opioid receptor, kappa 1)
- Chrm5 (cholinergic receptor, muscarinic 5)
- Cbarp (calcium channel, voltage-dependent, beta subunit associated regulatory protein)
- Slc25a12 (solute carrier family 25 (mitochondrial carrier, Aralar), member 12)
- Drg2 (developmentally regulated GTP binding protein 2)
- Chrna4 (cholinergic receptor, nicotinic, alpha polypeptide 4)
- Slc6a3 (solute carrier family 6 (neurotransmitter transporter, dopamine), member 3)

Set: Abnormal Synaptic Dopamine Release MP:0010149
